# interstrand cross-link repair

Organism: Homo sapiens
Source: Harmonizome dataset GO Biological Process Annotations 2025
Set type: biological process
Association: gene-biological process associations from curated gene annotations
Measurement: association by literature curation

Removal of a DNA interstrand crosslink (a covalent attachment of DNA bases on opposite strands of the DNA) and restoration of the DNA. DNA interstrand crosslinks occur when both strands of duplex DNA are covalently tethered together (e.g. by an exogenous or endogenous agent), thus preventing the strand unwinding necessary for essential DNA functions such as transcription and replication. (Gene Ontology, GO_0036297)

Genes (40):
CENPS-CORT CENPX DCLRE1A DCLRE1B DCLRE1C ERCC4 ERCC6L2 EXO5 FAAP100 FAAP20 FAAP24 FAN1 FANCA FANCB FANCC FANCD2 FANCE FANCF FANCG FANCI FANCL FANCM FIRRM HMCES HROB
MCM8 MCM9 NEIL3 NUCKS1 POLN RAD51 RAD51AP1 RFWD3 RNF168 RNF8 SERPINA2 SPRTN VCP XPA XRCC3

Link: http://amigo.geneontology.org/amigo/term/GO:0036297
